# PC(18:2(9Z,12Z)/15:0)

Organism: Homo sapiens
Source: Harmonizome dataset HMDB Metabolites of Enzymes
Set type: metabolite
Association: protein-metabolite associations by manual literature curation
Measurement: association by literature curation

Genes (77):
- ABCB4 (ATP binding cassette subfamily B member 4)
- APOA5 (apolipoprotein A5)
- ARFGAP1 (ARF GTPase activating protein 1)
- ATP10A (ATPase phospholipid transporting 10A (putative))
- ATP10B (ATPase phospholipid transporting 10B (putative))
- ATP10D (ATPase phospholipid transporting 10D (putative))
- ATP11A (ATPase phospholipid transporting 11A)
- ATP11B (ATPase phospholipid transporting 11B (putative))
- ATP11C (ATPase phospholipid transporting 11C (ATP11C blood group))
- ATP8A1 (ATPase phospholipid transporting 8A1)
- ATP8A2 (ATPase phospholipid transporting 8A2)
- ATP8B1 (ATPase phospholipid transporting 8B1)
- ATP8B2 (ATPase phospholipid transporting 8B2)
- ATP8B3 (ATPase phospholipid transporting 8B3)
- ATP8B4 (ATPase phospholipid transporting 8B4 (putative))
- ATP9A (ATPase phospholipid transporting 9A)
- BDH1 (3-hydroxybutyrate dehydrogenase 1)
- CEPT1 (choline/ethanolamine phosphotransferase 1)
- CHKA (choline kinase alpha)
- CHPT1 (choline phosphotransferase 1)
- CLC (Charcot-Leyden crystal galectin)
- LCAT (lecithin-cholesterol acyltransferase)
- LPCAT1 (lysophosphatidylcholine acyltransferase 1)
- LPCAT2 (lysophosphatidylcholine acyltransferase 2)
- LPCAT3 (lysophosphatidylcholine acyltransferase 3)
- LRAT (lecithin retinol acyltransferase)
- LYPLA1 (lysophospholipase 1)
- LYPLA2 (lysophospholipase 2)
- MOGAT2 (monoacylglycerol O-acyltransferase 2)
- PCTP (phosphatidylcholine transfer protein)
- PCYT1A (phosphate cytidylyltransferase 1A, choline)
- PCYT1B (phosphate cytidylyltransferase 1B, choline)
- PEBP1 (phosphatidylethanolamine binding protein 1)
- PEBP4 (phosphatidylethanolamine binding protein 4)
- PEMT (phosphatidylethanolamine N-methyltransferase)
- PITPNA (phosphatidylinositol transfer protein alpha)
- PITPNB (phosphatidylinositol transfer protein beta)
- PITPNM1 (phosphatidylinositol transfer protein membrane associated 1)
- PITPNM2 (phosphatidylinositol transfer protein membrane associated 2)
- PITPNM3 (PITPNM family member 3)
- PLA2G10 (phospholipase A2 group X)
- PLA2G12A (phospholipase A2 group XIIA)
- PLA2G12B (phospholipase A2 group XIIB)
- PLA2G15 (phospholipase A2 group XV)
- PLA2G1B (phospholipase A2 group IB)
- PLA2G2A (phospholipase A2 group IIA)
- PLA2G2C (phospholipase A2 group IIC)
- PLA2G2D (phospholipase A2 group IID)
- PLA2G2E (phospholipase A2 group IIE)
- PLA2G2F (phospholipase A2 group IIF)
- PLA2G3 (phospholipase A2 group III)
- PLA2G4A (phospholipase A2 group IVA)
- PLA2G4B (phospholipase A2 group IVB)
- PLA2G4C (phospholipase A2 group IVC)
- PLA2G4D (phospholipase A2 group IVD)
- PLA2G4E (phospholipase A2 group IVE)
- PLA2G4F (phospholipase A2 group IVF)
- PLA2G5 (phospholipase A2 group V)
- PLA2G6 (phospholipase A2 group VI)
- PLB1 (phospholipase B1)
- PLCD3 (phospholipase C delta 3)
- PLD1 (phospholipase D1)
- PLD2 (phospholipase D2)
- PLD3 (phospholipase D family member 3)
- PLD4 (phospholipase D family member 4)
- PLD6 (phospholipase D family member 6)
- PLSCR1 (phospholipid scramblase 1)
- PLSCR2 (phospholipid scramblase 2)
- PLSCR3 (phospholipid scramblase 3)
- PLSCR4 (phospholipid scramblase 4)
- PLSCR5 (phospholipid scramblase family member 5)
- PLTP (phospholipid transfer protein)
- PNPLA6 (patatin like domain 6, lysophospholipase)
- PTDSS1 (phosphatidylserine synthase 1)
- SCGB1A1 (secretoglobin family 1A member 1)
- SGMS1 (sphingomyelin synthase 1)
- SGMS2 (sphingomyelin synthase 2)

Link: http://www.hmdb.ca/metabolites/HMDB08132
